Organism: Xenopus tropicalis
Source: Alliance of Genome Resources disease annotations
Evidence codes: IEA electronic annotation

Associated genes (1):
- epas1 (endothelial PAS domain protein 1): implicated via orthology, IEA based on EPAS1 (Hsa)

Disease: familial erythrocytosis 4
A primary polycythemia that has material basis in autosomal dominant inheritance of gain-of-function mutations in the EPAS1 gene on chromosome 2p21.
Identifier: DOID:0080339
Synonyms: ECYT4; EPAS1-RELATED CONDITION
Parent terms: is a primary polycythemia
